BRE binding (GO:0042835)
Mus musculus, miEAA, GO Annotations indirect mature

microRNAs (9):
mmu-miR-23a-3p, mmu-miR-758-3p, mmu-miR-23b-3p, mmu-miR-181a-5p, mmu-miR-297a-5p, mmu-miR-541-5p, mmu-miR-223-3p, mmu-miR-19b-3p, mmu-miR-26a-5p
